Organism: Bos taurus
Source: Gene Ontology annotations
Aspect: cellular component
Evidence codes: IBA biological aspect of ancestor; IEA electronic annotation

Genes annotated directly (3):
- CDK7 (cyclin dependent kinase 7): part of, IEA
- CCNH (cyclin H): part of, IEA; IBA
- MNAT1 (MNAT1 component of CDK activating kinase): part of, IEA

GO term: transcription factor TFIIK complex
A transcription factor complex that forms part of the holo TFIIH complex. In Saccharomyces/human, TFIIK contains Ccl1p/Cyclin H, Tfb3p/MAT1 and Kin28p/CDK7.
Identifier: GO:0070985
Synonyms: TFIIK complex
Parent terms: is a RNA polymerase II transcription regulator complex; part of transcription factor TFIIH holo complex
